GO term: blood vessel endothelial cell delamination
Species: Mus musculus
Database: Gene Ontology annotations
Description: The process of negative regulation of cell adhesion that results in blood vessel endothelial cells splitting off from an existing endothelial sheet.
Identifier: GO:0097497
Parent terms: is a delamination
Aspect: biological process
Evidence codes: IEA electronic annotation; ISO sequence orthology

Genes annotated directly (1):
- Trpv4 (transient receptor potential cation channel, subfamily V, member 4): involved in, IEA; ISO
